GDP-dissociation inhibitor activity
Candida parapsilosis CDC317, Gene Ontology annotations

Prevents the dissociation of GDP from a GTPase, thereby preventing GTP from binding.

Identifier: GO:0005092
Synonyms: GDI
Parent terms: is a GTPase regulator activity
Child terms with annotated genes: Rho GDP-dissociation inhibitor activity (3)
Aspect: molecular function
Evidence codes: IEA electronic annotation

Genes annotated directly (2):
- CPAR2_808940 (GTPase-activating protein): enables, IEA
- GDI1 (Gdi1p): enables, IEA

Further genes annotated to more specific terms (3):
- CPAR2_106790 (uncharacterized protein)
- CPAR2_700300 (uncharacterized protein)
- CPAR2_700290 (uncharacterized protein)
